GO term: regulation of single-species biofilm formation on inanimate substrate
Species: Candida albicans SC5314
Database: Gene Ontology annotations
Description: Any process that modulates the frequency, rate or extent of single-species biofilm formation on inanimate substrate.
Identifier: GO:1900231
Parent terms: is a regulation of single-species biofilm formation
Regulates: regulates single-species biofilm formation on inanimate substrate
Child terms with annotated genes: positive regulation of single-species biofilm formation on inanimate substrate (12)
Aspect: biological process
Evidence codes: IGI genetic interaction; IMP mutant phenotype

Genes annotated directly (22):
- RAS1 (Ras family GTPase): acts upstream of or within, IMP PMID:21829325
- CST5 (Cst5p): acts upstream of or within, IMP PMID:21221248
- CHK1 (Chk1p): acts upstream of or within, IMP PMID:15302838
- TAF14 (TATA-binding protein-associated factor): acts upstream of or within, IMP PMID:22359502
- WOR1 (transcription factor WOR1): acts upstream of or within, IMP PMID:21498642
- EFG1 (KilA-N domain-containing central transcriptional regulator EFG1): acts upstream of or within, IGI with CGD:CAL0001810 PMID:15075282; IMP PMID:18547332; IMP PMID:22265407
- STE2 (alpha-factor pheromone receptor): acts upstream of or within, IMP PMID:19170873; IMP PMID:21498642
- TPK1 (cAMP-dependent protein kinase catalytic subunit TPK1): acts upstream of or within, IMP PMID:21829325
- TPK2 (cAMP-dependent protein kinase catalytic subunit): acts upstream of or within, IMP PMID:21829325
- CZF1 (Zn(II)2Cys6 transcription factor CZRF1): acts upstream of or within, IMP PMID:22359502
- MFA1 (Mfa1p): acts upstream of or within, IMP PMID:21498642
- CSR1 (Csr1p): acts upstream of or within, IMP PMID:19529758; IMP PMID:21890817
- MKC1 (mitogen-activated serine/threonine-protein kinase): acts upstream of or within, IMP PMID:15800048
- CYR1 (adenylate cyclase): acts upstream of or within, IMP PMID:21829325
- BCR1 (transcription factor BCR1): acts upstream of or within, IMP PMID:15964282; IMP PMID:16839200; IMP PMID:22265407; IMP PMID:23563485
- CPH1 (homeodomain family transcription factor): acts upstream of or within, IGI with CGD:CAL0000906 PMID:15075282; IMP PMID:15075282
- RHB1 (putative GTPase): acts upstream of or within, IMP PMID:29152581
- ROB1 (Zn(II)2Cys6 transcription factor ROB1): acts upstream of or within, IMP PMID:22265407
- GTR1 (Rag GTPase): acts upstream of or within, IMP PMID:29152581
- TEC1 (transcription factor TEC1): acts upstream of or within, IMP PMID:15964282; IMP PMID:16839200; IMP PMID:20454615; IMP PMID:22265407
- CRZ2 (Crz2p): acts upstream of or within, IMP PMID:22359502
- NDT80 (transcription factor): acts upstream of or within, IMP PMID:22265407

Further genes annotated to more specific terms (12):
- MSB2 (Msb2p)
- GCN4 (amino acid starvation-responsive transcription factor)
- IRA2 (Ras GTPase activating protein)
- SRB9 (Srb9p)
- CBK1 (serine/threonine protein kinase)
- MOB2 (Mob2p)
- KIC1 (putative serine/threonine protein kinase)
- SOH1 (Soh1p)
- CAS4 (Cas4p)
- TYE7 (regulatory transcription factor TYE7)
- BRG1 (GATA-type transcription factor BRG1)
- MED20 (Med20p)
